morphogen activity
Macaca mulatta, Gene Ontology annotations

Acts as a trigger for a pattern specification process when present at a specific concentration within a gradient.

Identifier: GO:0016015
Parent terms: is a receptor ligand activity
Aspect: molecular function
Evidence codes: IBA biological aspect of ancestor; IEA electronic annotation

Genes annotated directly (3):
- IHH (Indian hedgehog signaling molecule): enables, IEA
- SHH (sonic hedgehog signaling molecule): enables, IEA
- CER1 (cerberus 1, DAN family BMP antagonist): enables, IBA; IEA
